Organism: Homo sapiens
Source: Enrichr library Rummagene transcription factors
Set type: gene sets mined from supplementary tables of open-access papers
Resource: https://rummagene.com/

Genes (671):
A4GALT, ABCA3, ABCA4, ABCB1, ABHD12, ABHD17C, ABHD6, ACAN, ACER3, ACKR3, ACOT11, ACSF2, ACTL6A, ACVRL1, ADAM19, ADAM8, ADAM9, ADAMTS1, ADGRL3, ADK, ADORA2B, ADPRH, AFAP1L2, AFF1, AGAP1,
AHNAK, AHRR, AIF1L, AIG1, AJAP1, AKAP10, ALDH1A3, ALDH3B1, ALOX5AP, ALPL, AMZ1, ANGPT1, ANGPT2, ANKDD1A, ANKRD2, ANKRD50, ANXA1, ANXA8, ANXA8L1, AP2S1, APBB1IP, APMAP, ARF5, ARHGAP17, ARHGAP24,
ARHGAP8, ARHGEF10L, ARHGEF16, ARHGEF2, ARL4C, ARL5A, ARL6IP5, ARMC3, ARRB1, ASAP2, ASCL2, ATAD1, ATF7IP2, ATP6V1B2, ATP7B, ATRAID, AXIN2, AZIN1, BAG1, BAIAP2, BATF, BEND3, BIK, BMAL1, BMS1,
BNC1, BRCA1, BRF2, BRWD1, BTBD10, C1QTNF6, C1S, C8orf44-SGK3, CAB39L, CACNG4, CACUL1, CALD1, CALM2, CAP2, CAPN11, CATSPERG, CBLC, CCDC66, CCDC81, CCKBR, CCND1, CCNDBP1, CCNE1, CD33, CD44,
CD55, CD59, CDADC1, CDC14B, CDC14C, CDC42EP3, CDC42EP4, CDCA7, CDCA7L, CDH24, CDK1, CDK18, CDK19, CDK2, CDK7, CDKN1C, CDPF1, CDYL, CEACAM1, CEACAM5, CEACAM6, CEACAM7, CENPU, CFAP300, CFB,
CGN, CHGA, CHMP6, CHN2, CISH, CITED2, CLDN10, CLDN4, CLIC4, CLMN, CLTB, CMTM3, CMTM6, CMYA5, CNOT12, CNPY3, COL12A1, COL1A2, COL4A2, COL5A1, CORO2A, COTL1, CPEB4, CPOX, CREB3L2,
CRIM1, CRYZL1, CSF1R, CST3, CST6, CTBP2, CTNNB1, CTSB, CTSL, CTSV, CUEDC1, CYRIB, DAAM1, DAGLB, DAZ1, DAZ2, DAZ3, DAZ4, DAZL, DCTD, DDC, DDX28, DDX60, DENND1A, DFFB,
DGKD, DIAPH3, DIO2, DKK2, DNAJC18, DNAL4, DOCK4, DOCK5, DOCK9, DRC10, DRC11, DSC1, DSEL, DSP, DUSP14, DYSF, EBI3, EEIG2, EGFR, EHBP1, EHD3, EIF5A2, ELL, ELOVL4, ENDOD1,
ENTREP1, EPAS1, EPB41L1, EPHB1, EPHX3, EPN3, EPO, EPS8L1, ERAP1, ERBB3, ERGIC1, ERMP1, ERP27, ERRFI1, ESYT3, ETF1, EVI5, EXPH5, F3, FABP7, FAM151B, FAM76A, FANK1, FASN, FAT2,
FBLN2, FGFR2, FGFR4, FHDC1, FHL2, FIGN, FLNB, FN1, FNDC3B, FZD10, FZD5, G3BP2, GALNT2, GAS6, GATB, GDF15, GGCT, GNA14, GNAI1, GNAQ, GNL3, GOLGA5, GOSR1, GPR155, GTF2IRD1,
GUCY1A2, H1-2, HADH, HARBI1, HAS3, HAUS8, HDHD3, HIF1A, HIP1, HIP1R, HMCN2, HMGCS2, HS6ST1, HSPG2, HTR1D, ID3, IDH2, IFFO2, IFNGR1, IGDCC3, IGF2BP3, IGSF5, IL27RA, IL6, IMPA2,
INA, INO80C, INPP4A, INPP4B, INPP5A, INSIG1, INSIG2, INSYN2A, IQGAP3, IQSEC1, IRF6, ISM2, ITGA2, ITLN1, ITLN2, ITPK1, ITSN2, JADE1, JPH2, KAT2B, KATNBL1, KCNK5, KCTD7, KEL, KIAA0040,
KIDINS220, KIF14, KISS1, KLF13, KLF6, KPNA6, KRT19, KRT7, L3MBTL1, LAIR1, LAIR2, LAMA5, LAMC1, LBR, LDLR, LGALS3BP, LGALS8, LGMN, LHPP, LIFR, LLGL2, LOXL2, LPAR3, LPCAT4, LRCH1,
LRP2, LRP5, LRRN1, LY6D, LYN, LZTS1, MACC1, MAGI3, MANBAL, MAP4K4, MAP7D1, MAPK13, MATCAP1, MBD2, MBNL2, MCHR1, MDFIC, MEAK7, MED12L, MED16, MED18, METTL18, MFHAS1, MFSD6, MFSD6L,
MGAT3, MGLL, MGST1, MGST3, MILR1, MITF, MKI67, MLXIP, MME, MMP19, MN1, MNT, MRAS, MRPL23, MRPL38, MRPL4, MSH6, MSX2, MTCL2, MTHFD1L, MTHFR, MTX3, MUC19, MYCBP2, MYCN,
MYH9, MYL9, MYO1E, MYO7A, MYOZ3, NAA40, NABP1, NACAD, NCOA1, NEK7, NFATC2, NFYB, NMNAT2, NOG, NPPB, NR2F2, NRP2, NUP205, NUP210, OAF, ODAPH, OLFML1, OPTC, ORC6, OSBPL3,
OTOGL, P2RY2, PABIR1, PALLD, PAPSS1, PARD6B, PDCD1LG2, PDE7A, PDIA2, PDIA5, PDLIM1, PDLIM5, PEAR1, PFKP, PGC, PHGDH, PHYKPL, PIEZO1, PIK3C2B, PKN1, PKP2, PLAC8, PLAU, PLCG1, PLCL2,
PLCXD2, PLCXD3, PLD1, PLEKHG6, PLOD1, PLXNA2, PMEL, PODXL, POLH, POR, PPFIBP2, PPM1F, PPM1G, PPM1L, PPP1R15B, PPP1R9A, PPP2R3A, PRDM2, PREP, PRKCZ, PRKD2, PROM1, PRSS27, PSG1, PSG3,
PSG4, PSG6, PSG7, PSG8, PSG9, PSTPIP2, PTK2, PTK2B, PTPN1, PTPRF, PTPRM, PTTG1IP, PXDN, PXYLP1, RAB11FIP1, RAB20, RAB6B, RAD23B, RALB, RALGDS, RAPGEF1, RASGRF2, RASL11B, RBL2, RBM47,
RBM6, RBPJ, RCC2, RCOR3, REEP1, RGS10, RHOBTB2, RHOBTB3, RHOH, RIF1, RIMKLA, RIN2, RIPK4, RMND1, RND3, RNF144B, RNF170, RNF182, RNF217, RNF223, ROR2, RPL39L, RTKN2, RUVBL1, RYBP,
S100A10, SAMD4A, SARDH, SC5D, SCARB1, SCD, SCHIP1, SCNN1B, SDC1, SEC31B, SEMA3C, SEMA4C, SERBP1, SERINC2, SERPINB6, SERPINF1, SFRP1, SGK3, SH2D3C, SH3BGRL2, SH3BP4, SH3GL3, SH3PXD2B, SH3RF2, SHISA5,
SIGLEC6, SIK3, SIPA1L2, SLC15A3, SLC19A1, SLC19A3, SLC22A23, SLC27A2, SLC27A6, SLC2A10, SLC2A12, SLC2A14, SLC2A3, SLC35C1, SLC35D1, SLC38A1, SLC39A14, SLC39A8, SLC3A2, SLC44A1, SLC44A2, SLC67A2, SLC6A2, SLC6A9, SLC7A10,
SLC8A1, SLCO2A1, SLCO4C1, SMAD3, SMAGP, SMARCA2, SMPDL3B, SMYD2, SNAP29, SNAP91, SNX27, SNX9, SOCS6, SOX13, SPATA9, SPC24, SPIDR, SPSB4, SPTLC3, SRI, SSBP2, SSBP3, ST14, ST3GAL1, STK17B,
STK24, STKLD1, SUSD2, SWI5, SYDE2, SYNE3, SYNGR1, SYNJ1, SYT16, SYT17, TACC2, TAP1, TARBP1, TASOR, TBC1D10A, TBL2, TBXA2R, TCAF1, TCEA3, TCF7, TCF7L1, TDRP, TEAD1, TENT5B, TERF2,
TFPI, TGM2, TIGD2, TIMP2, TIMP3, TKT, TLCD5, TLE1, TLE4, TLE6, TLR5, TMEM45B, TMEM98, TMTC4, TMX1, TNFAIP1, TNFAIP2, TNIP1, TNNI2, TNS1, TNS3, TPK1, TPM1, TPPP3, TPR,
TRAF3, TRAM1L1, TRAM2, TRERF1, TRIB3, TRIM14, TRIM2, TRIM71, TRIO, TRPV6, TSPAN1, TTC23L, TUBB2B, TXNDC16, UBAC1, UBALD2, UBE2F, UIMC1, UNC13D, UPP1, URB2, USHBP1, USP47, VAMP5, VAV1,
VDR, VGLL3, VOPP1, VSTM5, VTCN1, WDR25, WDR91, WFS1, WSCD1, XDH, XRCC2, XYLB, XYLT1, YIPF2, ZBTB8B, ZC3H7B, ZFTA, ZNF362, ZNF367, ZNF395, ZSCAN21

Set: PMC7062471-elife-52504-supp6.xlsx-TEAD4 Motif In OCR Around DEGs-Gene ID TEAD4
Study: PMC7062471
